Organism: Homo sapiens
Source: ChEA3 tissue library, pancreas
Content: genes co-expressed with the factor in samples of this tissue

Co-expressed genes (300):
HMGB3P14, RP11-345I18.4, ZNF729, ZNF92, AC078899.3, RP11-160A9.3, RP6-22P16.1, RP11-561N12.2, CDR1, RP11-340I6.5, RP11-255H23.2, BNIP3P8, ZNF680P1, ST13P4, ZNF736P1Y, MTND5P29, RP11-359H18.2, ST13P5, ST13P3, OR8B7P, TUBBP10, ZNF849P, ZNF733P, RP11-613H2.2, SNX27,
HNRNPA1P23, RP11-114M5.1, CTD-2561J22.2, RP11-608O8.2, ZNF98, NAP1L1P2, ZNF519P3, RPL7P10, RPL7AP10, ST13P18, MTND4P26, HSP90B3P, RP11-39C10.1, TSPYL1, AKAP17BP, HNRNPA1P26, RPL5P14, EIF2S2P5, CCNL2P1, AC073055.2, RP4-791C19.1, SHCBP1L, TMEM14EP, AC004938.5, IL5RA,
RP11-347H15.2, RP11-488L18.4, HNRNPA1P28, RPL7P26, ZNF723, TEKT3, SHLD2P2, DDX6P2, RP11-163G10.2, CTD-2538A21.1, ZNF93, FUCA1P1, NPM1P14, TPT1P11, DBF4P1, SRMP2, ZNF100, CMB9-14B22.1, MTND5P21, ZNF92P2, DSCR8, TUBB4BP7, ZNF727, RP3-341D10.1, SPMIP2,
MTRNR2L4, ZNF285, HNRNPA1P27, AC011043.2, AC011841.1, OFD1P17, HNRNPCP3, RHOXF2B, RP11-631M6.3, MTND2P40, ZNF737, GAPDHP2, KIAA0825, ERHP1, WIF1, RP4-673D20.6, FMR1, RP4-814D15.2, GSTA9P, GTF2IRD2P1, YWHAZP3, ENO4, AC010733.5, AC073264.10, BAG4,
UBTFL11, UBE2NL, PABPC1P1, NDUFB4P2, ZNF254, HNRNPA1P6, SPATA6, TUBBP2, SDHCP4, RP11-680E19.1, RP11-146N23.1, LYPD4, MYADML, UBTFL9, AC090453.1, NDUFAF4P2, RP11-362F19.2, DASS-23B5.1, ZNF72BP, RPS3AP5, MTND1P14, ACTG1P19, RP11-694O4.1, OR2H2, USP44,
PGK1P2, RP11-104C4.6, SVIL2P, RP11-432N13.2, HSP90AB7P, RPL7P36, PDIK1L, TNIP3, NIFKP6, MARK2P8, CTAGE12P, RP11-420K14.1, ATP8A2P2, RPL22P18, EEF1A1P31, ZNF66, CTD-3233P19.8, ABC7-42418200C9.1, SALL3, KCNIP4, ZNF652, RP11-503N18.5, RP11-439L8.2, RP11-531F16.3, RP11-43P5.1,
CDKL1, STRBP, DNAJB5P1, EYA1, KLLN, CH17-260O16.1, CRB1, DCUN1D3, NUS1P1, ARIH1, ZNF355P, ZNF257, ZNF284, HRC, RP11-792A8.3, GCM1, ADRB1, ZNF208, CD3G, DR1, DLX6, RP5-928E24.4, TTC39C, OTUD4P1, TMEM239,
ZNF876P, RPS3AP46, CTD-2062F14.2, FGF8, RP11-113I24.1, AC004386.4, HMGN1P14, RPL7AP64, OR1AB1P, RAD51AP1P1, RPS2P45, TCP11L1, RNASEH2B, GPR85, NMD3P1, PPIL6, RPGRIP1, AC008686.1, SENP2, EMX2, RHD, ZNF732, RP11-548N1.1, GAN, PRSS3P1,
CCT8P1, AC017078.1, MSX1, INTS6, CDC42SE1, RP4-775C13.1, SDAD1P2, RP5-994D16.11, RP13-383K5.4, SLC25A48, TSPY5P, MTHFD2P1, RP11-211G3.2, GBP1P1, PPM1N, RP11-93O17.2, CTD-2299E8.1, AK6P2, RP11-480O10.2, CDY7P, RPS5P7, GPLD1, EFR3B, GNAQP1, RP5-964H19.2,
RP11-534I8.1, AC025263.3, OR7E55P, RP11-561B11.1, RP11-159K7.1, NIFKP4, PPP1R12BP1, RP11-307L3.2, RP1-292B18.1, VN1R8P, SEC63P2, RP3-455H14.1, LARP1BP1, FARSBP1, FAM76A, RP11-266E8.2, UBE2HP1, MTATP8P2, RP11-329N22.2, BRD7P1, PRAMEF17, CELF5, RP11-350G24.2, IFNL3P1, PSMC1P3,
CYCSP35, RP11-638L3.4, RP6-159A1.2, ZNF736P11Y, RP11-382J24.2, RPL7AP69, HTATSF1P1, WNT3, MYOG, RP11-354K4.1, RP11-1217F2.22, AC091493.1, GRM3, OR8B5P, GDPGP1, RP11-628J14.1, RP11-349N19.2, KRTAP5-4, OR7E148P, TBR1, MTND4P13, SCUBE1, RP11-66N5.2, LRRC37A15P, RP11-703I16.3,
ADNP, RP11-472B18.1, RP11-309P22.1, RPS20P35, PDGFA, IMPDH1P6, CNR2, VEZF1P1, MAEL, RP11-364M6.1, SLC35G3, LMO3, COPS4, OR7E35P, RP11-119F7.3, RP11-383G6.4, BROX, SYCP3, HSP90AB3P, TAS1R1, OR7E21P, TMPRSS11B, ERBB4, BCL10, NPM1P11

Transcription factor: ZNF107 (zinc finger protein 107)
